# PMC6879454-Data Sheet 1.xlsx-AA In vitro-Unnamed 4 TEAD1

Organism: Homo sapiens
Source: Enrichr library Rummagene transcription factors
Set type: gene sets mined from supplementary tables of open-access papers
Resource: https://rummagene.com/

Genes (1154):
AADACL4, AAK1, ABCB5, ACACB, ACHE, ACOXL, ACP2, ACR, ACSL4, ACSL5, ACTA1, ACTL9, ADAM17, ADAM21, ADGRF1, ADGRG3, ADGRG6, ADK, AFAP1, AGMO, AHNAK, AKAP13, AKR1D1, AKT2, ALAS2,
ALDH1A3, ALOX15, ALS2CL, ANAPC1, ANAPC2, ANKRD11, ANKRD24, ANO1, ANP32E, ANXA3, AP1G2, AP1M1, AP4E1, API5, APLN, APOL1, APOL2, AQP5, ARHGAP11A, ARHGAP24, ARHGAP27, ARHGAP45, ARHGDIB, ARHGEF37, ARHGEF6,
ARID3B, ARID4A, ARSB, ARSJ, ASTE1, ATAD5, ATF6, ATG7, ATIC, ATP12A, ATP2A2, ATP2B4, ATP6V0C, ATP6V1B1, ATXN1, ATXN7L1, AVL9, AZIN1, B3GALT4, B3GAT1, B3GLCT, B3GNT3, B4GALT5, BAIAP3, BAMBI,
BAP1, BBOX1, BCAR1, BCL2L10, BCLAF3, BDKRB1, BEGAIN, BET1, BEX4, BIN1, BIRC7, BMAL2, BMF, BMP10, BMP4, BOP1, BPIFA2, BRD3, BRD7, BRPF1, BRSK2, BTBD3, BTG1, BTG2, BTG3,
C1QTNF4, C1RL, C8G, C9, CA2, CABIN1, CACYBP, CADM2, CALCOCO2, CALM3, CALML4, CAMTA1, CAPN5, CAPNS1, CARF, CARHSP1, CAV1, CBFA2T2, CBFB, CC2D1B, CCDC102A, CCDC12, CCDC122, CCDC125, CCDC3,
CCDC61, CCDC87, CCL21, CCL26, CCND2, CCNF, CCNL2, CCR5, CCR7, CCT2, CCT4, CD164L2, CD177, CD180, CD274, CD44, CD47, CD68, CD70, CDC45, CDCP1, CDH26, CDH8, CDHR5, CEBPG,
CENPB, CENPU, CEP20, CEP55, CERS3, CES2, CFAP36, CFAP70, CFAP77, CFP, CH25H, CHCHD10, CHEK1, CHIC1, CHRM2, CHRM5, CHRNB3, CHST15, CIAO2A, CITED2, CKS1B, CLCNKA, CLCNKB, CLDN7, CLPB,
CLSPN, CMIP, CNIH4, CNN1, COL28A1, COMMD10, COMMD2, COPB1, COPS2, COPS6, CORO2B, COX6A2, COX7A1, COX8C, CPA4, CPLX1, CPPED1, CRACR2B, CRISPLD2, CRTC1, CRYGD, CRYL1, CSF3, CSGALNACT1, CSN1S1,
CSNK1G1, CTBP1, CTNNAL1, CTPS1, CTSC, CTSD, CTSG, CTSL, CTSV, CWC22, CXCR2, CXCR4, CYB561, CYP27A1, CYP2U1, CYP3A43, CYP3A5, CYP4F3, CYP4X1, CYSLTR1, DAZ1, DAZ2, DAZ3, DAZ4, DAZL,
DCBLD2, DCLRE1A, DCTN4, DDIT4L, DDR1, DDX24, DEFB118, DENND11, DENND5A, DFFB, DGKK, DHFR, DHFR2, DHRS7B, DHX37, DIAPH3, DIP2B, DIPK2A, DIS3L, DISP3, DKK3, DLAT, DLX5, DMBT1, DMRT2,
DNAAF9, DNAH10, DNAH2, DNAH5, DNAJB4, DNAJC22, DNAJC30, DPM3, DPP4, DRC7, DSEL, DSG3, DSN1, DTL, DTWD1, DUOX2, DUSP23, DUSP26, DUT, DYNLT5, EBP, ECI1, ECM2, ECRG4, EEF1A2,
EFHC2, EFNA3, EID2B, EIF1AX, EIF1AY, EIF3J, EIF4E2, ELF3, ELK3, ELK4, ELMO3, ELOVL6, ELP4, EME2, EML3, ENDOU, ENO3, ENPP2, ENTHD1, EPAS1, EPB41, EPB41L1, EPB41L2, EPDR1, EPN3,
ERBB2, ERICH6B, ERP29, EXTL2, EZH2, EZHIP, F3, F9, FABP3, FAF2, FAIM2, FAM117A, FAM169A, FAM170A, FAM181B, FAM185A, FAM219B, FAM43B, FAM89B, FARSA, FBXO15, FBXO42, FBXO44, FBXO5, FBXW2,
FBXW9, FETUB, FEZF2, FFAR2, FGA, FGD2, FGD3, FGD6, FGL1, FGL2, FILIP1, FKBPL, FLVCR1, FLVCR2, FMO3, FOLR2, FOLR3, FOXH1, FOXN2, FOXO1, FOXRED2, FURIN, FXYD3, FYB2, GABRE,
GABRR3, GADD45GIP1, GAS2L1, GATC, GATD3, GCAT, GCNT4, GDPD2, GFPT1, GFRA1, GGCT, GGN, GIMAP6, GINS1, GJB2, GJB3, GJC3, GK5, GLOD4, GLRX3, GLYCTK, GMFB, GMPS, GNAI3, GNB1,
GNPAT, GP5, GPLD1, GPN3, GPR15, GPR156, GPR162, GPR4, GPR87, GPRC5C, GPRIN3, GPT, GPX5, GRAMD1C, GRB14, GREM2, GRN, GSX1, GTF2E2, GTF3C1, GTPBP4, H2BC1, HACL2, HAS2, HBB,
HBD, HBZ, HCCS, HCN3, HDGFL3, HES3, HEXIM2, HIC1, HIF3A, HLA-DMB, HMGB2, HOXA6, HPS4, HPS5, HPSE2, HS3ST5, HSD17B10, HSD17B8, HSD3B7, HSF2BP, HSPA1L, HSPD1, HTR2C, HTRA4, HYCC1,
IARS1, IARS2, IDH2, IDH3G, IDS, IER5, IFIT2, IFNA1, IFNA10, IFNA13, IFNA14, IFNA16, IFNA17, IFNA2, IFNA21, IFNA4, IFNA5, IFNA6, IFNA7, IFNA8, IFRD1, IFT27, IGF2R, IGFBP2, IGFBP3,
IGFL2, IGFL3, IGFL4, IL17RC, IL33, IL36G, ING4, INKA1, INTS1, IPO5, IRF1, IRS1, ISOC2, ITGA10, ITGA11, ITGA7, ITGB7, JCHAIN, JMJD7-PLA2G4B, KBTBD11, KCNK5, KCNK6, KCNMB1, KCNQ3, KCNS3,
KCNV2, KDM1B, KDM3B, KIF13A, KIF16B, KIF20B, KIF24, KIF2C, KISS1, KLF16, KLF8, KLHDC10, KLHDC3, KLHL26, KLHL3, KLHL5, KLHL7, KLK11, KLK7, KNL1, KNSTRN, KNTC1, KPNA4, KRT40, KRT6A,
KRT6B, KRT6C, KRTAP10-1, KRTAP10-10, KRTAP10-11, KRTAP10-12, KRTAP10-2, KRTAP10-3, KRTAP10-4, KRTAP10-5, KRTAP10-6, KRTAP10-8, KRTAP10-9, KRTAP11-1, KRTCAP3, L1CAM, LAGE3, LAIR1, LAIR2, LAMA3, LAMTOR3, LARGE1, LCE3A, LCE3B, LCE3C,
LCE3D, LCE3E, LDHAL6A, LDHAL6B, LETMD1, LGALS12, LIFR, LIMS2, LIPG, LIX1, LMF2, LMOD1, LMTK3, LOXL4, LPO, LRAT, LRATD1, LRRC1, LRRC18, LRRC75B, LRRFIP1, LSM14B, LTBP3, LY6E, LY96,
LYNX1, LYNX1-SLURP2, LYPD2, MAD2L1, MAFB, MAGEA10, MAGEA11, MAGEA3, MAGEA4, MAGEA6, MAGEA8, MAGEA9, MAGEA9B, MAGEB16, MAGEB6, MAGEB6B, MAJIN, MALL, MAN1A1, MAN1C1, MAP2K4, MAPK3, MAPK8IP2, MAPKAPK3, MBD4,
MC3R, MCM6, MCM9, MDM2, ME1, ME2, MED15, MED25, MEDAG, MEGF8, MELK, METAP1, METTL3, METTL4, MEX3B, MFNG, MFSD6L, MGAT2, MGLL, MIEN1, MIOS, MIOX, MLF2, MMP11, MNDA,
MNT, MORF4L2, MORN1, MPG, MPHOSPH6, MPIG6B, MPND, MPRIP, MRM1, MRPL1, MRPL10, MRPL18, MRPL34, MRPS17, MRPS2, MTBP, MTERF1, MTFR1L, MTG1, MTHFD2, MTHFS, MTHFSD, MTSS1, MTTP, MXRA7,
MYCN, MYH10, MYH15, MYL6, MYLIP, MYLK3, MYO10, MYO1E, MYO1F, MYO9A, N4BP2, N4BP2L2, N4BP3, NACC2, NADK, NAE1, NASP, NCAM2, NCBP2, NCBP2L, NCKIPSD, NCSTN, NDEL1, NDUFV1, NEDD4,
NEK9, NETO2, NFE2L3, NFS1, NFYB, NINJ2, NMNAT3, NOC3L, NOG, NOS2, NPAS2, NSMAF, NSMCE4A, NT5C1B, NT5C1B-RDH14, NT5E, NUCLEOLIN, NUDT8, NUP155, NUP58, NXNL1, NXPH3, OGDH, OGFRL1, OGT,
OIP5, ONECUT2, OR11H4, OR14A2, OR2B2, OR2T6, OR2V1, OR4A5, OR4A8, OR4C46, OR51I1, OR5B2, OR5D14, OR5D18, OR5M3, OR6A2, OR6K3, ORAI3, OSR2, OSTN, OTOR, OTUD3, OXTR, P4HA3, P4HTM,
PABIR2, PACS2, PAH, PALM3, PARP2, PARP9, PARS2, PATL2, PCDH1, PCED1B, PCF11, PCK1, PCNP, PCOLCE, PCP4, PDCD1LG2, PDE11A, PDPN, PDZD2, PDZK1IP1, PEX5L, PFDN1, PGM3, PHGDH, PIK3R3,
PIK3R4, PIP4K2C, PKN3, PKP1, PLA1A, PLA2G4B, PLA2G4F, PLA2G5, PLEKHF1, PLEKHF2, PLEKHH1, PLLP, PLPP1, PLXDC1, PLXNB1, PMFBP1, PNPLA2, PNPLA3, PNPLA7, PNPT1, PODXL, POLD3, POLE, POLR2A, POLR3D,
POSTN, POU4F2, PPARGC1A, PPP1R9B, PPP2R1B, PPP3CB, PRDM2, PRDM7, PRDM9, PRELID2, PRKCB, PRKCE, PRKCG, PRKD3, PRKDC, PROCA1, PROM2, PRORP, PRPSAP1, PRPSAP2, PRR11, PRR23A, PRR23B, PRR23C, PRSS27,
PRSS36, PSMA7, PSMC6, PSMD1, PSMD12, PSORS1C2, PSTPIP2, PTAFR, PTCH2, PTGER1, PTGFR, PTGS2, PTPN1, PTPRS, PXK, PYHIN1, QKI, R3HDM1, RAB11FIP2, RAB17, RAB27B, RAB43, RAB5A, RAB8B, RABEP1,
RAC1, RAC3, RAD17, RAD18, RAD23B, RAD51B, RAD54B, RAG2, RAP1B, RAP1BL, RARS1, RASGRF1, RAVER2, RBFA, RBFOX3, RBL1, RBM48, RBM6, RBP2, RDH10, REEP6, RELCH, REV1, REX1BD, RFC2,
RFC3, RFLNA, RFT1, RFX6, RGMA, RGS17, RHOB, RIIAD1, RIMBP2, RIMOC1, RIN2, RMI2, RNASET2, RNF152, RNF168, RNF186, RNF7, RNFT1, ROMO1, RPE, RPEL1, RPF2, RPL12, RPL22, RPL27A,
RPL3L, RPS26, RPS26P11, RPS4X, RREB1, RTCA, RTCB, RTKN, RTKN2, RUBCNL, RWDD4, S100A4, S100A6, SAXO6, SCLT1, SCNN1G, SCRN1, SDC4, SDHC, SEC23A, SEMA4B, SEMA4D, SEMA6C, SERINC2, SERINC5,
SERPINB10, SERPINB2, SERPINB6, SERPINE2, SERTAD2, SET, SETD1A, SETD2, SETSIP, SEZ6, SF3A2, SFN, SFRP4, SFT2D3, SGCB, SGSH, SH2B1, SH3GL2, SH3PXD2B, SHISA2, SHROOM1, SIGLEC10, SIGLEC11, SIGLEC16, SIM2,
SIN3A, SIN3B, SIX3, SKAP1, SKP2, SLC10A2, SLC13A2, SLC13A5, SLC16A5, SLC20A1, SLC25A10, SLC25A23, SLC25A42, SLC26A4, SLC2A1, SLC2A7, SLC30A9, SLC34A2, SLC38A1, SLC38A5, SLC38A8, SLC43A2, SLC44A1, SLC4A11, SLC4A9,
SLC5A4, SLC6A12, SLC6A6, SLC6A7, SLC71A2, SLC7A13, SLC7A2, SLC9A3, SLCO3A1, SLFNL1, SMAD6, SMARCC1, SMIM23, SMIM3, SMIM8, SMOX, SMYD1, SMYD2, SNAPC1, SNRNP40, SNRNP48, SNRPE, SNTA1, SNX17, SNX5,
SOHLH1, SON, SORBS1, SORD, SOWAHD, SOX18, SP7, SPACA7, SPAG4, SPATS2, SPCS3, SPECC1L, SPEM2, SPINK1, SPINK5, SPIRE2, SPNS1, SPOPL, SPRR4, SPRY1, SPRYD7, SPTLC1, SRGAP2, SRPX2, SS18,
SSBP3, SSNA1, SSR1, SSTR3, ST3GAL5, ST6GALNAC1, ST6GALNAC4, STAT4, STAT5B, STEAP4, STK24, STK33, STK39, STRA6, STRADB, STX16, SVIL, SYN3, SYPL1, SYT15, SYT15B, SYT17, TAC1, TACC1, TACC3,
TAP2, TAS2R4, TBC1D13, TBC1D19, TBCC, TBL2, TBP, TBX6, TCEA1, TEAD1, TEAD4, TEDDM1, TENM2, TERB2, TESC, TEX29, TFCP2L1, TFDP1, TFDP3, TGFB3, TGM5, THBS1, TIGAR, TIGD5, TIMM17A,
TIMM44, TIMMDC1, TIMP3, TIPRL, TJP1, TJP3, TKTL2, TLCD1, TLE2, TLR4, TM7SF2, TMBIM1, TMBIM6, TMC5, TMCO6, TMED1, TMED2, TMEM131L, TMEM132A, TMEM196, TMEM205, TMEM217, TMEM217B, TMEM229B, TMEM38A,
TMEM45B, TMEM71, TMPRSS11B, TNC, TNFRSF17, TNFRSF1B, TNP1, TNR, TNRC6A, TNRC6B, TNS3, TOR1AIP2, TP53I11, TPCN1, TPM3, TPO, TPX2, TRAPPC5, TRAPPC6A, TRIM31, TRIM37, TRIM45, TRIM52, TRIM68, TRIM8,
TRMT10C, TRMT112, TRMT44, TRPV4, TSHZ2, TSN, TSPAN1, TSPO, TTC12, TTC39B, TTC6, TTC7B, TTR, TUSC1, TYMS, UAP1, UBASH3B, UBE2T, UBE3D, UFD1, ULBP1, ULBP2, ULBP3, UNC119, UNC45A,
UNCX, UPK1A, USP39, USP45, USPL1, UXS1, VAV3, VIRMA, VLDLR, VPREB1, VPS26C, VPS33B, VPS37C, VSIG10, VTCN1, VWA1, VXN, WASHC3, WDR47, WDR81, WDTC1, WEE1, WFS1, WRN, WWC2,
XBP1, XPR1, XRCC4, YBX2, YBX3, YIPF2, ZBTB4, ZC3HAV1L, ZCCHC12, ZCCHC18, ZDHHC9, ZFP30, ZFYVE16, ZG16B, ZIC2, ZIC3, ZKSCAN8, ZNF205, ZNF366, ZNF397, ZNF444, ZNF445, ZNF469, ZNF668, ZNF692,
ZNF880, ZSCAN26, ZWINT, ZZEF1

Study: PMC6879454
